Organism: Homo sapiens
Source: MSigDB 2026.2.Hs, GO biological process

Members (12):
- ATG7 (autophagy related 7)
- ATP6AP1 (ATPase H+ transporting accessory protein 1)
- ATP6V0A2 (ATPase H+ transporting V0 subunit a2)
- ATP6V0D1 (ATPase H+ transporting V0 subunit d1)
- ATP6V1A (ATPase H+ transporting V1 subunit A)
- ATP6V1G1 (ATPase H+ transporting V1 subunit G1)
- CAV1 (caveolin 1)
- FAS (Fas cell surface death receptor)
- FOXO1 (forkhead box O1)
- LCN2 (lipocalin 2)
- VMA12 (vacuolar ATPase assembly factor VMA12)
- VMA22 (vacuolar ATPase assembly factor VMA22)

Gene list: GOBP_CELLULAR_RESPONSE_TO_INCREASED_OXYGEN_LEVELS
cellular response to increased oxygen levels
Exact source: GO:0036295
